NR3C1
Homo sapiens, miEAA, NPInter mature

microRNAs (39):
hsa-miR-1179 hsa-miR-1226-3p hsa-miR-1237-3p hsa-miR-1283 hsa-miR-1305 hsa-miR-139-3p hsa-miR-154-3p hsa-miR-181a-3p hsa-miR-181b-5p hsa-miR-181c-3p hsa-miR-181d-5p hsa-miR-18a-3p hsa-miR-18b-3p hsa-miR-192-3p hsa-miR-2052 hsa-miR-214-3p hsa-miR-215-5p hsa-miR-216a-3p hsa-miR-27a-3p hsa-miR-27b-3p hsa-miR-3065-3p hsa-miR-374a-3p hsa-miR-410-3p hsa-miR-421 hsa-miR-4262
hsa-miR-4270 hsa-miR-4310 hsa-miR-433-3p hsa-miR-466 hsa-miR-4735-3p hsa-miR-513a-3p hsa-miR-548c-3p hsa-miR-548l hsa-miR-548n hsa-miR-548v hsa-miR-551b-3p hsa-miR-578 hsa-miR-625-3p hsa-miR-635
